Organism: Homo sapiens
Source: Probes & Drugs

Targets (4):
- RAB9A (RAB9A, member RAS oncogene family): biochemical pActivity 5.65
- AR (androgen receptor): cellular pActivity 6.21
- FTL (ferritin light chain): biochemical pActivity 5.45
- AMPC: biochemical pActivity 5.05

Compound: PD217397
